GO term: LIM domain binding
Species: Xenopus laevis
Database: Gene Ontology annotations
Description: Binding to a LIM domain (for Lin-11 Isl-1 Mec-3) of a protein, a domain with seven conserved cysteine residues and a histidine, that binds two zinc ions and acts as an interface for protein-protein interactions.
Identifier: GO:0030274
Parent terms: is a protein domain specific binding
Aspect: molecular function
Evidence codes: IDA direct assay; IEA electronic annotation; ISS sequence or structural similarity

Genes annotated directly (4):
- hesx1.L (HESX homeobox 1 L homeolog): enables, IDA PMID:18297730
- ldb1.L (LIM domain binding 1 L homeolog): enables, IEA
- ldb1.S (LIM domain binding 1 S homeolog): enables, IEA
- ldb2.L: enables, ISS
